Kinase: Fer (FER tyrosine kinase)
Species: Mus musculus
Database: PTMsigDB
Category: kinase substrate sites curated by PhosphoSitePlus

Substrates and sites (3):
- Pecam1 (platelet/endothelial cell adhesion molecule 1): Y702; Y717; Y679
- Fer (FER tyrosine kinase): Y715
- Ctnnb1 (catenin beta 1): Y142
